GO term: nucleoside phosphate catabolic process
Species: Homo sapiens
Database: Gene Ontology annotations
Description: The chemical reactions and pathways resulting in the breakdown of a nucleoside phosphate.
Identifier: GO:1901292
Synonyms: nucleoside phosphate breakdown; nucleoside phosphate catabolism; nucleoside phosphate degradation
Parent terms: is a nucleoside phosphate metabolic process; is a nucleobase-containing compound catabolic process; is a organophosphate catabolic process
Child terms with annotated genes: nucleoside monophosphate catabolic process (22); nucleoside diphosphate catabolic process (49); purine nucleoside triphosphate catabolic process (4); pyrimidine nucleoside triphosphate catabolic process (4); nucleotide catabolic process (108); ribonucleoside triphosphate catabolic process (6); coenzyme A catabolic process (4); fatty-acyl-CoA catabolic process (6); acetyl-CoA catabolic process (4); succinyl-CoA catabolic process (6); malonyl-CoA catabolic process (4)
Aspect: biological process
Evidence codes: IDA direct assay; IMP mutant phenotype

Genes annotated directly (1):
- NUDT15 (nudix hydrolase 15): involved in, IDA PMID:26238318; IMP PMID:26878724

Further genes annotated to more specific terms (125):
ACAT1, ACOT7, ADA, ADPGK, ALDOA, ALDOB, ALDOC, AMPD3, BPGM, CDA, CNP, DCTPP1, DNPH1, DPYD, DPYS, DUT, ENO1, ENO2, ENO3, ENO4, ENTPD1, ENTPD2, ENTPD3, ENTPD4, ENTPD5,
ENTPD6, ENTPD7, ENTPD8, FHIT, FITM2, FOXK1, FOXK2, GAPDH, GAPDHS, GCK, GDA, GNAT1, GPI, HDDC2, HINT1, HK1, HK2, HK3, HKDC1, HPRT1, ITPA, LDHA, MBD4, MLYCD, MMUT,
NEIL1, NEIL2, NME1, NNMT, NT5C, NT5C1A, NT5C1B, NT5C2, NT5C3A, NT5DC4, NT5E, NT5M, NTHL1, NUDT10, NUDT11, NUDT12, NUDT16, NUDT17, NUDT18, NUDT19, NUDT3, NUDT4, NUDT4B, NUDT5, NUDT7,
NUDT8, OGG1, PARP14, PDE10A, PDE1A, PDE2A, PDE4A, PDE4B, PDE4C, PDE4D, PDE5A, PDE7A, PDE7B, PDE8A, PDE8B, PDE9A, PFKFB1, PFKFB2, PFKFB3, PFKFB4, PFKL, PFKM, PFKP, PGAM1, PGAM2,
PGAM4, PGK1, PGK2, PGM1, PKLR, PKM, PNP, Q6ZN92, SAMHD1, SARM1, SMUG1, SUCLA2, SUCLG1, SUCLG2, TDG, TPI1, TYMP, UCP2, UNG, UPB1, UPP1, UPP2, VCP, VNN1, XDH
